SB 203186
Homo sapiens, Probes & Drugs

Targets (10):
- ALDH1A1 (aldehyde dehydrogenase 1 family member A1): biochemical pActivity 4.4
- CHRM1 (cholinergic receptor muscarinic 1): biochemical pActivity 4.78
- CYP1A2 (cytochrome P450 family 1 subfamily A member 2): biochemical pActivity 4.85
- CYP2C9 (cytochrome P450 family 2 subfamily C member 9): biochemical pActivity 5.7
- CYP2D6 (cytochrome P450 family 2 subfamily D member 6 (gene/pseudogene)): biochemical pActivity 5.4
- HTR4 (5-hydroxytryptamine receptor 4): antagonist; biochemical pActivity 8.8
- LEF: biochemical pActivity 5.4
- PMP22 (peripheral myelin protein 22): biochemical pActivity 5.37
- THPO (thrombopoietin): biochemical pActivity 5.0
- TSHR (thyroid stimulating hormone receptor): biochemical pActivity 5.4
